Organism: Mus musculus
Source: MSigDB 2026.2.Mm, GO molecular function

Members (8):
- Bcdin3d (BCDIN3 domain containing)
- Fbl (fibrillarin)
- Mrm2 (mitochondrial rRNA methyltransferase 2)
- Fbll1 (fibrillarin-like 1)
- Mrm3 (mitochondrial rRNA methyltransferase 3)
- Henmt1 (HEN1 methyltransferase homolog 1 (Arabidopsis))
- Ftsj3 (FtsJ RNA 2'-O-methyltransferase 3)
- Mrm1 (mitochondrial rRNA methyltransferase 1)

Set: GOMF_RNA_2_O_METHYLTRANSFERASE_ACTIVITY
RNA 2'-O-methyltransferase activity
Exact source: GO:0062105
